# intracellularly cAMP-activated cation channel activity

Organism: Gallus gallus
Source: Gene Ontology annotations
Aspect: molecular function
Evidence codes: IBA biological aspect of ancestor; IEA electronic annotation

Enables the transmembrane transfer of a cation by a channel that opens when intracellular cAMP has been bound by the channel complex or one of its constituent parts.

Genes annotated directly (5):
- HCN1 (hyperpolarization activated cyclic nucleotide gated potassium channel 1): enables, IEA
- HCN2 (hyperpolarization activated cyclic nucleotide gated potassium and sodium channel 2): enables, IEA
- HCN4 (hyperpolarization activated cyclic nucleotide gated potassium channel 4): enables, IEA
- CNGA1 (cyclic nucleotide gated channel subunit alpha 1): enables, IBA; IEA
- A0A8V0Y8D1: enables, IBA; IEA

Genes annotated directly: enables, IBA (4):
A0A8V0ZJZ3, CNGA2, CNGA3, CNGA4

Identifier: GO:0005222
Synonyms: intracellular 3',5' cAMP activated cation channel activity; intracellular 3',5'-cAMP activated cation channel activity; intracellular adenosine 3',5'-cyclophosphate activated cation channel activity; intracellular cAMP activated cation channel activity; intracellular cAMP-activated cation channel activity; intracellular cyclic AMP activated cation channel activity
Parent terms: is a intracellularly cyclic nucleotide-activated monoatomic cation channel activity
